Organism: Homo sapiens
Source: Enrichr library Rare Diseases AutoRIF ARCHS4 Predictions
Set type: genes associated with a disease
Resource: https://amp.pharm.mssm.edu/geneshot/

Genes (200):
A1CF, AADAC, ABCB11, ABCB4, ABCG8, AC236040.1, ACSM2B, ACSM5, ADH1A, ADH1C, ADH4, ADH6, AFM, AGT, AGXT, AGXT2, AKR1C4, ALB, ALDH4A1, AMBP, ANG, ANGPTL3, ANGPTL8, AOX1, APOA5,
APOC2, APOC3, APOC4, APOC4-APOC2, APOF, APOH, ARG1, ASGR1, ASGR2, ASL, ASPG, ATRN, AZGP1P1, BAAT, BHMT, BHMT2, BOK, C1RL, C2, C2orf72, C3, C3P1, C4A, C4B, C4BPA,
C5, C6, C8A, C8B, C8G, C9, CEP170B, CES1, CES1P1, CFB, CFH, CFHR1, CFHR2, CFHR3, CFHR4, CFHR5, CH507-152C13.3, CHPF, CPB2, CPN2, CUL7, CYP2C8, CYP2C9, CYP2D6, CYP2E1,
CYP2J2, CYP4A11, CYP7A1, CYP8B1, DAO, DIO1, DPYS, EPHA2, EPHX1, EPS8L2, F10, F11, F12, F13B, F2, F7, F9, FETUB, FGA, FGB, FGG, FGL1, FMO3, FTCD, G6PC1,
GBP7, GC, GJB1, GLYATL1, GLYCTK, GNMT, GYS2, HAO1, HAO2, HGD, HGFAC, HP, HPD, HPN, HPR, HPX, HRG, HSD17B6, IGFALS, INHBC, INTS1, ITIH1, ITIH2, ITIH3, ITIH4,
KNG1, LAMA5, LRP5, LTBP3, MAOB, MASP2, MAT1A, MBL2, MEGF6, MLXIPL, MST1, MTND4P20, NCOR2, NR0B2, ORM1, ORM2, OTC, PAH, PC, PIPOX, PLG, PLGLB2, PLXNB1, PLXNB2, PON1,
POR, PROC, PRODH2, RBP4, RDH16, RGN, RP11-35N6.6, RP4-608O15.3, RP5-966M1.6, SAA4, SACK1H, SCRIB, SDS, SEC14L2, SEC16B, SERPINA1, SERPINA10, SERPINA11, SERPINA4, SERPINA7, SERPINC1, SERPIND1, SERPINF2, SLC10A1, SLC22A1,
SLC22A7, SLC25A47, SLC26A1, SLC2A2, SLC38A3, SLCO1B1, SULT2A1, TAT, TDO2, TF, TM4SF5, TMEM176A, TMEM176B, TMPRSS6, TNRC18, UGT1A1, UGT1A4, UGT1A9, UGT2B10, UGT2B15, UGT2B4, UGT2B7, UGT3A1, UROC1, VTN

Gene set: Cataract anterior polar dominant
